GO term: protein tyrosine kinase activator activity
Species: Xenopus tropicalis
Database: Gene Ontology annotations
Description: Increases the activity of a protein tyrosine kinase, an enzyme which phosphorylates a tyrosyl phenolic group on a protein.
Identifier: GO:0030296
Parent terms: is a protein kinase activator activity
Child terms with annotated genes: transmembrane receptor protein tyrosine kinase activator activity (1); receptor signaling protein tyrosine kinase activator activity (2)
Aspect: molecular function
Evidence codes: IBA biological aspect of ancestor; IEA electronic annotation

Genes annotated directly (3):
- afap1l2 (actin filament associated protein 1 like 2): enables, IBA
- grm5 (glutamate receptor, metabotropic 5): enables, IEA
- nrg1 (neuregulin 1): enables, IBA

Further genes annotated to more specific terms (3):
alkal2, agrn, alkal1
